# tRNA pseudouridine(38/39) synthase activity

Organism: Bos taurus
Source: Gene Ontology annotations
Aspect: molecular function
Evidence codes: IEA electronic annotation; ISS sequence or structural similarity

Catalysis of the reaction: uridine(38/39) in tRNA = pseudouridine(38/39) in tRNA. Modifies uridine(38) and/or uridine(39) in tRNA.

Genes annotated directly (1):
- PUS3 (pseudouridine synthase 3): enables, IEA; ISS

Identifier: GO:0160154
Parent terms: is a tRNA pseudouridine synthase activity
